GO term: proteasome-mediated ubiquitin-dependent protein catabolic process
Species: Sus scrofa
Database: Gene Ontology annotations
Description: The chemical reactions and pathways resulting in the breakdown of a protein or peptide by hydrolysis of its peptide bonds, initiated by the covalent attachment of ubiquitin, and mediated by the proteasome.
Identifier: GO:0043161
Synonyms: proteasomal pathway; proteasomal ubiquitin-dependent protein breakdown; proteasomal ubiquitin-dependent protein catabolic process; proteasomal ubiquitin-dependent protein catabolism; proteasomal ubiquitin-dependent protein degradation
Parent terms: is a ubiquitin-dependent protein catabolic process; is a proteasomal protein catabolic process
Child terms with annotated genes: anaphase-promoting complex-dependent catabolic process (18); SCF-dependent proteasomal ubiquitin-dependent protein catabolic process (43); ubiquitin-dependent protein catabolic process via the N-end rule pathway (4); cytoplasm protein quality control by the ubiquitin-proteasome system (3); nuclear protein quality control by the ubiquitin-proteasome system (4); ubiquitin-dependent protein catabolic process via the C-end degron rule pathway (13); ribosome-associated ubiquitin-dependent protein catabolic process (8)
Aspect: biological process
Evidence codes: IBA biological aspect of ancestor; IEA electronic annotation; ISS sequence or structural similarity

Genes annotated directly (6):
- PSMB3 (proteasome 20S subunit beta 3): involved in, IEA; IBA
- PSMC5 (proteasome 26S subunit, ATPase 5): involved in, ISS; IEA
- RAD23A (RAD23 homolog A, nucleotide excision repair protein): involved in, IEA; IBA
- RMND5B (required for meiotic nuclear division 5 homolog B): involved in, IEA; IBA
- SOCS2 (suppressor of cytokine signaling 2): involved in, ISS; IEA
- VCP (valosin containing protein): involved in, IBA; IEA; ISS

Genes annotated directly: involved in, IBA (99):
A0A286ZRG3 A0A286ZS34 A0A287AHD6 A0A8W4F7C7 AFG2B AGAP3 ASB1 CCIN DTL DTX1 DTX2 DTX3 DTX3L FBXO10 FEM1A GAN GID4 HECTD1 IVNS1ABP KBTBD12 KBTBD2 KBTBD3 KBTBD7 KBTBD8 KCTD2
KCTD5 KLHL10 KLHL12 KLHL18 KLHL2 KLHL21 KLHL23 KLHL24 KLHL26 KLHL28 KLHL29 KLHL30 KLHL32 KLHL35 KLHL36 KLHL38 KLHL4 KLHL40 KLHL41 KLHL6 KLHL7 KLHL8 KLHL9 LOC100517101 LOC100517830
LOC100625127 LOC100737881 LOC100737926 LOC100739840 LOC102158088 LRRC75A NPLOC4 NSFL1C PLAA PLEKHN1 PSMA7 PSMA8 PSMB11 PSMC1 PSMC2 PSMC3 PSMC4 PSMD1 PSMD14 PSMD2 PSMD4 PSMD6 PSMD7 PSMD8 RANBP10
RANBP9 RNF115 RNF139 RNF145 RNF181 SHARPIN SIAH2 SIAH3 SPSB2 SPSB4 SYVN1 TRIM2 TRIM3 TRIM71 TRIM72 TRIP12 UBE2A UBE3D UBXN11 UBXN2B UBXN7 WDR26 ZFAND2A ZNRF2

Genes annotated directly: involved in, IEA (80):
AMBRA1, GSK3A, CDC34, TBX21, RAB40C, ZNRF4, KLHDC3, BIRC2, DCAF13, PSMB1, FBXL17, RMND5A, DCAF1, USP14, SIAH1, PSMA2, TOPORS, FBXW7, LRRC58, PSMA4, RNF187, UBR2, FBXW8, KIF14, PSMA1,
FBXO28, TRIM45, CUL3, BAG6, PSMA5, PSMF1, TRIM13, CUL5, FBXO31, FBXO9, TRIM26, FBXW5, ARRB1, SOCS7, APPBP2, LTN1, PELI1, SMAD6, NEDD4L, NFE2L2, PML, CTNNB1, KLHDC2, SIRT2, TRIM28,
PSMB4, RNF7, NDFIP2, RAD23B, MDM2, RBX1, RAB40B, UBR1, UBR5, MAEA, BTRC, USP44, CUL1, KAT5, UBR4, ASB9, ANAPC11, UBE2S, ARRB2, FBXL3, ARIH2, MTA1, PSMB8, UBE2D3, RNF122,
UBE2C, FAF2, ARMC5, SKP1, FBXL19

Genes annotated directly: involved in, IBA; IEA (44):
- ASB2 (ankyrin repeat and SOCS box containing 2)
- ATXN3 (ataxin 3)
- BFAR (bifunctional apoptosis regulator)
- COP1 (COP1 E3 ubiquitin ligase)
- CRBN (cereblon)
- CUL4A (cullin 4A)
- CUL4B (cullin 4B)
- DTX4 (deltex E3 ubiquitin ligase 4)
- ERCC8 (ERCC excision repair 8, CSA ubiquitin ligase complex subunit)
- FBXO11 (F-box protein 11)
- FBXO45 (F-box protein 45)
- FEM1B (fem-1 homolog B)
- FEM1C (fem-1 homolog C)
- HECTD3 (HECT domain E3 ubiquitin protein ligase 3)
- KBTBD6 (kelch repeat and BTB domain-containing protein 6)
- KCMF1 (potassium channel modulatory factor 1)
- KCTD10 (potassium channel tetramerization domain containing 10)
- KCTD13 (potassium channel tetramerization domain containing 13)
- KEAP1 (kelch like ECH associated protein 1)
- KLHL20 (kelch like family member 20)
- KLHL22 (kelch like family member 22)
- KLHL42 (kelch like family member 42)
- LOC102165807 (E3 ubiquitin-protein ligase Itchy homolog)
- MARCHF6 (membrane associated ring-CH-type finger 6)
- PCNP (PEST proteolytic signal containing nuclear protein)
- PJA2 (praja ring finger ubiquitin ligase 2)
- PRAME (PRAME nuclear receptor transcriptional regulator)
- PSMA6 (proteasome 20S subunit alpha 6)
- PSMB2 (proteasome 20S subunit beta 2)
- PSMB7 (proteasome 20S subunit beta 7)
- RBCK1 (RANBP2-type and C3HC4-type zinc finger containing 1)
- RNF216 (ring finger protein 216)
- RNF34 (ring finger protein 34)
- RNF4 (ring finger protein 4)
- SMURF2 (SMAD specific E3 ubiquitin protein ligase 2)
- SPOP (speckle type BTB/POZ protein)
- SPOPL (speckle type BTB/POZ protein like)
- SPSB3 (splA/ryanodine receptor domain and SOCS box containing 3)
- STUB1 (STIP1 homology and U-box containing protein 1)
- TNFAIP1 (TNF alpha induced protein 1)
- UBE2W (ubiquitin conjugating enzyme E2 W)
- WWP1 (WW domain containing E3 ubiquitin protein ligase 1)
- WWP2 (WW domain containing E3 ubiquitin protein ligase 2)
- ZFAND2B (zinc finger AN1-type containing 2B)

Further genes annotated to more specific terms (61):
A0A286ZW56 A0A287AB25 A0A4X1V5P2 A0A8D0P6A0 AKIRIN2 AMN1 ANAPC1 ANAPC10 ANAPC15 ANAPC16 ANAPC4 ANAPC5 ANAPC7 ASCC2 ASCC3 CCNF CDC16 CDC20 CDC20B CDC23 CDC26 CUL2 ECRG4 ELOB F1RI37
FBXL13 FBXL15 FBXL16 FBXL18 FBXL2 FBXL21 FBXL22 FBXL5 FBXL7 FBXL8 FBXO17 FBXO22 FBXO3 FBXO38 FBXO39 FBXO4 FBXO42 FBXO44 FBXO46 FBXO48 FBXW11 FBXW4 FZR1 KLHDC1 KLHDC10
KLHL15 NCCRP1 NEMF RIOK3 RNF10 RNF126 SKP2 TRIP4 TRPC4AP UBR3 ZNF574
